Disease: Buruli ulcer disease
Species: Homo sapiens
Database: Rat Genome Database disease ontology annotations
Description: A primary bacterial infectious disease that results in infection located in skin or located in subcutaneous tissue, has material basis in Mycobacterium ulcerans, which could be transmitted by insects. The bacterium produces a toxin, named mycolactone, which causes subcutaneous fat necrosis and inhibits an immune response. The infection has symptom nodule, which is a painless, mobile swelling in the skin.
Identifier: DOID:0050456
Synonyms: Bairnsdale ulcer; Buruli ulcer; Buruli ulcer diseases; BURULI ULCER, SUSCEPTIBILITY TO; Daintree ulcer; Mossman ulcer
Parent terms: is a primary bacterial infectious disease; is a chronic ulcer of skin; is a Nontuberculous Mycobacterium Infections
Evidence codes: EXP inferred from experiment; IAGP association of genotype and phenotype

Genes annotated directly (1):
- SLC11A1 (solute carrier family 11 member 1): EXP from CTD; IAGP from ClinVar; IAGP from ClinVar PMID:25741868 | susceptibility, IAGP from OMIM
